Transcription factor: HMCES (5-hydroxymethylcytosine binding, ES cell specific)
Species: Homo sapiens
Database: TFLink, small- and large-scale evidence

Targets (12):
RAD54B, MT-ND6, MT-CYB, MT-ND3, MT-CO1, CNTLN, KIAA0513, CBLN3, MT-ND4, SUPT20H, KHNYN, MT-ND4L
